# ZNF438 (zinc finger protein 438)

Organism: Homo sapiens
Source: ChEA3 tissue library, skin
Content: genes co-expressed with the factor in samples of this tissue

Co-expressed genes (300):
RP11-578F21.9 PGAM3P RP11-445O16.2 RP11-409C19.2 ZNF879 RPS24P1 AC018880.2 TPTE2P3 OR2H2 HMGB3P24 SRIP3 CASP5 RP11-449L13.2 AC009474.1 RP11-100G15.10 AC016724.6 RP3-343K2.4 ALG1L15P PTGES3P4 ARB2A RP11-132J14.3 RPL26P9 SUMO2P8 AC019097.7 RP3-418A9.3
RP11-365D23.2 SEPTIN7P4 FAM8A6P RP11-576N17.4 CTD-2381F24.1 IQCK RPL7AP31 EMC4 SPATA46 TIMM17BP1 RP11-27I1.6 PRDX2P1 HOXD11 AC074121.4 RP11-344N17.9 PPP1R27 CCDC32 SETP4 RPL23AP50 AP000436.4 CYCSP44 TYW1B RP11-744H18.1 AC004987.9 ZNF836
ALG1L8P SLC35E2A KRT18P9 RP11-703I16.3 RP11-304F15.5 ERMAP RPL31P3 RP5-827C21.1 FSCN1P1 CLK2P1 EEF1DP6 CTC-436P18.5 RP11-10L12.1 RP11-507M3.1 TAT RP11-584P21.4 MRPS5P4 RP11-552E4.5 RP11-214K3.25 ZFYVE9P1 CTC-563A5.4 C20orf96 ACTR3C OR7D2 KRT8P39
RP11-198M15.1 TRIM38 SEMA3A FAHD2P1 RSL24D1P5 CTD-2574D22.6 SERPINB6 C8orf74 DNAJC3 HNRNPFP1 IDO2 PFN1P11 BTBD10P2 RGN HMGB3P9 CXXC1P1 CPSF4L HNF1B RP11-350E12.5 TAF1B GNAQP1 AF001550.9 RP11-144G6.13 NDUFB11P1 UBE2V1P6
ZNF132 PFN4 CTD-2349P21.1 ZNF77 SLC30A7 FTLP1 IFT54 LIG4 BTBD10P1 CTSE RP11-322A17.1 SEPTIN7P5 RPL34P21 RP11-317G22.2 RP4-809F4.1 DUXAP7 BICC1 RPS27P27 MRPL3P1 CTD-2186M15.1 KB-226F1.4 ZNF99 RBM23 PARP4P1 TP53TG3E
SEC22A CTD-2593A12.3 GIMAP1 TMEM35B TNIP3 OAZ3 RP1-34L19.1 ZNF181 SLC60A2P1 PRORSD1P U2AF1L4 SLC26A4 FAM114A1 AKR1B1P2 RP11-1021N1.1 CDRT15P1 OR5P4P RNFT2 SEC31A SFTPD RP3-344J20.1 GLULP6 FECH KLHL30 FTLP2
UBE2D4 RP11-162A23.5 RBMXP2 INSL6 RP11-820K3.2 RP11-340I6.6 RP11-111F16.2 SLC3A1 TRAPPC2P2 RP11-64K7.1 UBE4A FAM110B HEATR6 CDX1 HNRNPA1P30 IMPG2 AC012066.1 RPL12P4 OR5P2 CTC-303L1.1 FAP EEF1A1P3 RFESDP1 AC213203.1 BROX
TSTD2 DRC3 RPL5P31 SIGLEC10 RP11-498D10.8 XRCC6P1 RP11-83M16.1 MOGAT3 CLBA1 SLC39A11 AMER3 ICA1L AC074141.3 FTLP5 SPCS2P4 RP11-618P13.1 CTC-543D15.1 SULT1C2 RUNX1T1 RPS27P15 KB-1980E6.2 CHRM2 NRBF2 DRC9 C1GALT1C1
MARCKSL1P2 CCDC81 SQSTM1P1 LYL1 FYCO1 FTL TMEM191C UBXN11 PATL2 ARL3 SNAPC5 GAPDHP70 CFAP126 PKD2L2 ATP5F1C RP11-254A17.1 MTCO3P13 IFT38 DDX25 FTLP3 KCTD9P4 RP11-510I21.1 DNAL1 RP11-345J4.3 DYNLL1P1
GS1-259H13.13 RPL9P31 TIMM9P1 RPS2P45 RP11-362F19.2 INSL3 CLDN11 IL12A GAD1 IAPP GOLGA6L16P AMELX DNAI7 RARS2 C4BPA SEC61A2 RP4-641G12.4 RP11-403I13.10 PRAMEF1 RPS23P2 GPR83 RPP38 CCL16 H4C7 RP11-266L9.4
AP5M1 PDE11A ANXA2P1 RP11-501C14.9 FGF7P1 HSPB2-C11orf52 TMEM255B RAD1P1 PUDP DSTNP4 RP11-1396O13.22 RP11-169K17.2 RPL7P21 FBXO36 FNTAP1 GTF2B RP11-488L18.1 RPS7P3 C6orf141 APOBEC3F IFNW1 RP11-111M22.2 AC009274.6 TTLL9 KIF27
UBE2L3 CEP41 BRD9P2 HSP90AA6P RP5-859M6.1 RP11-326C3.16 COLQ AC004076.7 RSL24D1P9 CALCOCO2 CCDC196 RP4-633I8.3 NMT2 HSPB2 RP11-113D6.10 HNRNPA1P64 RP11-385J1.3 LDLRAD1 LPAR1 RP11-69L16.5 AC011753.6 LLNLF-187D8.1 CYP24A1 RPL7P8 VSIG10
